GO term: psychomotor behavior
Species: Rattus norvegicus
Database: Gene Ontology annotations
Description: The specific behavior of an organism that combines cognitive functions and physical movement. For example, driving a car, throwing a ball, or playing a musical instrument.
Identifier: GO:0036343
Parent terms: is a motor behavior
Aspect: biological process
Evidence codes: IEA electronic annotation; IEP expression pattern; ISO sequence orthology

Genes annotated directly (4):
- Grp (gastrin releasing peptide): involved in, ISO
- Grpr (gastrin releasing peptide receptor): involved in, IEA; ISO
- Ager (advanced glycosylation end product-specific receptor): involved in, IEP PMID:23078219
- Hmgb1 (high mobility group box 1): involved in, IEP PMID:23078219

Genes annotated directly: acts upstream of or within, ISO (5):
- Gabrb3 (gamma-aminobutyric acid type A receptor subunit beta 3)
- Ndufs4 (NADH:ubiquinone oxidoreductase subunit S4)
- Dpp4 (dipeptidylpeptidase 4)
- Kcnq3 (potassium voltage-gated channel subfamily Q member 3)
- Kcnq2 (potassium voltage-gated channel subfamily Q member 2)
